PMC4496176-oncotarget-06-8687-s003.xls-prostate Down-Regulated-00500 Starch And Sucrose Metabolism 26
Homo sapiens, Enrichr library Rummagene signatures

Study: PMC4496176
Set type: gene sets mined from supplementary tables of open-access papers
Resource: https://rummagene.com/

Labelled down (14):
ALX4, ATF6, CCDC6, MYOD1, NFE2L1, NR1H4, PEBP1, PLXNA2, RFX1, SF1, SRF, YY1, ZIC3, ZNF384
